microRNA set: P04392 P53 pathway feedback loops 1
Species: Homo sapiens
Database: miEAA, miRWalk Pathways mature

microRNAs (43):
- hsa-miR-193a-5p
- hsa-miR-150-5p
- hsa-miR-25-3p
- hsa-miR-10b-5p
- hsa-miR-3929
- hsa-miR-1285-3p
- hsa-miR-1180-3p
- hsa-miR-145-5p
- hsa-miR-302b-3p
- hsa-miR-504-5p
- hsa-miR-15a-5p
- hsa-miR-205-5p
- hsa-miR-221-3p
- hsa-miR-485-5p
- hsa-miR-612
- hsa-miR-34a-5p
- hsa-miR-484
- hsa-miR-203a-3p
- hsa-let-7b-5p
- hsa-miR-26b-5p
- hsa-miR-454-3p
- hsa-miR-214-3p
- hsa-miR-32-5p
- hsa-miR-215-5p
- hsa-miR-324-5p
- hsa-miR-192-5p
- hsa-miR-124-3p
- hsa-miR-92a-3p
- hsa-miR-9-5p
- hsa-miR-16-5p
- hsa-miR-605-5p
- hsa-miR-191-5p
- hsa-miR-143-3p
- hsa-miR-222-3p
- hsa-miR-27a-3p
- hsa-miR-608
- hsa-miR-380-5p
- hsa-miR-30d-5p
- hsa-miR-125b-5p
- hsa-miR-21-5p
- hsa-miR-125a-5p
- hsa-miR-24-3p
- hsa-miR-18b-5p
